Organism: Homo sapiens
Source: miEAA, miRPathDB Reactome mature

microRNAs (14):
hsa-miR-146a-5p, hsa-miR-146b-5p, hsa-miR-193a-5p, hsa-miR-29b-3p, hsa-miR-34a-5p, hsa-miR-4509, hsa-miR-451a, hsa-miR-4744, hsa-miR-583, hsa-miR-6748-5p, hsa-miR-6756-5p, hsa-miR-6760-5p, hsa-miR-6766-5p, hsa-miR-708-5p

microRNA set: TRAF6 mediated NF-kB activation
